Disease: giant cell glioblastoma
Species: Homo sapiens
Database: Rat Genome Database disease ontology annotations
Description: A glioblastoma that is characterized by a prevalence of bizarre, multinucleated giant cells.
Identifier: DOID:3074
Synonyms: giant cell glioblastomas; monstrocellular sarcoma
Parent terms: is a glioblastoma
Evidence codes: IAGP association of genotype and phenotype

Genes annotated directly (2):
- PIK3CA (phosphatidylinositol-4,5-bisphosphate 3-kinase catalytic subunit alpha): IAGP from ClinVar PMID:20569675
- RB1 (RB transcriptional corepressor 1): IAGP from ClinVar PMID:27993330
